Organism: Homo sapiens
Source: Harmonizome dataset HPO Gene-Disease Associations
Set type: phenotype
Association: gene-phenotype associations by mapping disease genes to disease phenotypes
Measurement: association by data aggregation

Genes (9):
RAG1, DCLRE1C, NBN, GFI1, CASP10, ADA, RAG2, IGHM, ICOS

Gene list: abnormality of b cell number
A deviation from the normal count of B cells, i.e., the cells that are formed in the bone marrow, migrate to the peripheral lymphatic system, and mature into plasma cells or memory cells. (Human Phenotype Ontology, HP_0010975)
Link: http://compbio.charite.de/hpoweb/showterm?id=HP:0010975
